Organism: Homo sapiens
Source: Harmonizome
Protein domains predicted for gene products based on sequence similarity to known domain signatures

LDB3, PDLIM1, PDLIM3 (ZASP)
PRELP (Prolargin)
TMEM169 (TMEM169 protein)
SACS (HEPN)
MCRIP2, MCRIP1 (FAM195)
BLM (BDHCT)
STATH (Statherin)
DACT2 (Dact2)
BRCA2 (Tower)
LIN52 (Protein LIN52)
EME1, EME2, ERCC4, FANCM, MUS81 (ERCC4 domain)
GTPBP10, MTG2 (GTP1/OBG domain)
SOST (Sclerostin)
UPK3B (Uroplakin-3b)
UPK3A, UPK3B, UPK3BL1 (Uroplakin-3)
UPK3A (Uroplakin-3a)
GORASP1, GORASP2 (GRASP55/65)
UPK2 (Uroplakin II)
CYLC1, CYLC2 (Cylicin)
CTTN (Cortactin)
ATN1 (Atrophin-1)
CACYBP, SUGT1 (SGS)
DYSF (Dysferlin)
VIL1 (Villin)
FRMPD2, KNDC1, PTPN13, SPIRE1, SPIRE2 (KIND)
GYPA, GYPB, GYPE (Glycophorin)
ZNRD2 (Sjoegren syndrome/scleroderma autoantigen 1)
SNN (Stannin)
MORF4L1, MORF4L2, MSL3 (MRG)
APAF1 (NB-ARC)

Collection: InterPro Predicted Protein Domain Annotations
